Cell type: Pre-conventional dendritic cell, Bone marrow
Species: Homo sapiens
Database: CellMarker 2.0
Cell Ontology: CL:0002010
Papers: Tuning the Tumor Myeloid Microenvironment to Fight Cancer. Frontiers in immunology 2019 (PMID 31402908)
Tissue: Bone marrow
Condition: normal

Marker genes (9):
- CD33 (CD33 molecule): review (PMID 31402908)
- CD45RA: review (PMID 31402908)
- CLEC4C (C-type lectin domain family 4 member C): reported as BDCA2, CD303; review (PMID 31402908)
- CSF2RA (colony stimulating factor 2 receptor subunit alpha): reported as CD116; review (PMID 31402908)
- FLT-3: review (PMID 31402908)
- HLA-DR: review (PMID 31402908)
- IL3RA (interleukin 3 receptor subunit alpha): reported as CD123; review (PMID 31402908)
- KIT (KIT proto-oncogene, receptor tyrosine kinase): reported as CD117; review (PMID 31402908)
- NRP1 (neuropilin 1): reported as BDCA4, CD304; review (PMID 31402908)
